# protein targeting to ER

Organism: Sus scrofa
Source: Gene Ontology annotations
Aspect: biological process
Evidence codes: IBA biological aspect of ancestor; IEA electronic annotation

The process of directing proteins towards the endoplasmic reticulum (ER) using signals contained within the protein. One common mechanism uses a 16- to 30-residue signal sequence, typically located at the N-terminus of the protein and containing positively charged amino acids followed by a continuous stretch of hydrophobic residues, which directs the ribosome to the ER membrane and initiates transport of the growing polypeptide across the ER membrane.

Genes annotated directly (1):
- ZFAND2B (zinc finger AN1-type containing 2B): involved in, IBA; IEA

Genes annotated directly: involved in, IEA (7):
- EDEM1 (ER degradation enhancing alpha-mannosidase like protein 1)
- HERPUD1 (homocysteine inducible ER protein with ubiquitin like domain 1)
- MAN1A1 (mannosidase alpha class 1A member 1)
- SEC61G (SEC61 translocon subunit gamma)
- SRP14 (signal recognition particle 14)
- SRP54 (signal recognition particle 54)
- VPS54 (VPS54 subunit of GARP complex)

Genes annotated directly: involved in, IBA (5):
- SPCS3 (signal peptidase complex subunit 3)
- SPCS2 (signal peptidase complex subunit 2)
- SPCS1 (signal peptidase complex subunit 1)
- ZFAND2A (zinc finger AN1-type containing 2A)
- SRPRB (SRP receptor subunit beta)

Further genes annotated to more specific terms (27):
SSR3, SEC62, SLC10A3, SEC61B, SEC63, Sus scrofa (pig) Metazoan signal recognition particle RNA (ENSSSCG00000033205.2), SRP72, ISG15, SGTB, SRP68, SEC61A1, Sus scrofa (pig) Metazoan signal recognition particle RNA (ENSSSCG00000024209.3), SRP19, Sus scrofa (pig) Metazoan signal recognition particle RNA (ENSSSCG00000024387.2), Sus scrofa (pig) Metazoan signal recognition particle RNA (multiple genes), CHMP4A, HSPA5, SRP9, SGTA, Sus scrofa (pig) Metazoan signal recognition particle RNA (ENSSSCG00000023774.3), Sus scrofa (pig) Metazoan signal recognition particle RNA (ENSSSCG00000026069.3), LOC102723301, TRAM1, TRAM2, TRAM1L1,
SRPRA, BAG6

Identifier: GO:0045047
Synonyms: protein targeting to endoplasmic reticulum; protein-endoplasmic reticulum targeting; protein-ER targeting
Parent terms: is a protein targeting; is a establishment of protein localization to endoplasmic reticulum
Child terms with annotated genes: SRP-dependent cotranslational protein targeting to membrane (22); post-translational protein targeting to endoplasmic reticulum membrane (12)
